GO term: oxidoreductase activity, acting on paired donors, with incorporation or reduction of molecular oxygen, NAD(P)H as one donor, and incorporation of one atom of oxygen
Species: Arabidopsis thaliana
Database: Gene Ontology annotations
Description: Catalysis of an oxidation-reduction (redox) reaction in which hydrogen or electrons are transferred from NADH or NADPH and one other donor, and one atom of oxygen is incorporated into one donor.
Identifier: GO:0016709
Parent terms: is a monooxygenase activity; is a oxidoreductase activity, acting on paired donors, with incorporation or reduction of molecular oxygen
Child terms with annotated genes: N,N-dimethylaniline monooxygenase activity (27); chlorophyllide a oxygenase activity (4); salicylate 5-hydroxylase (NADH) activity (1); magnesium-protoporphyrin IX monomethyl ester (oxidative) cyclase activity (2); tri-(feruloyl or hydroxyferuloyl) spermidine meta-hydroxylase activity (1); tri-(coumaroyl or caffeoyl) spermidine meta-hydroxylase activity (2); 4,8,12-trimethyltrideca-1,3,7,11-tetraene synthase activity (1); (3E)-4,8-dimethyl-1,3,7-nonatriene synthase activity (1); indole-3-pyruvate monooxygenase activity (11); fluorescent chlorophyll catabolite monooxygenase (deformylase) activity (1)
Aspect: molecular function
Evidence codes: IBA biological aspect of ancestor; IDA direct assay; IEA electronic annotation; IMP mutant phenotype; NAS non-traceable author statement

Genes annotated directly (12):
- CYP716A1 (cytochrome P450, family 716, subfamily A, polypeptide 1): enables, IDA PMID:26801524
- CYP79F2 (cytochrome P450, family 79, subfamily F, polypeptide 2): enables, IDA PMID:12609033; IBA
- AT5G36130 (Cytochrome P450 superfamily protein): enables, IDA PMID:26801524
- CYP716A2 (cytochrome P450, family 716, subfamily A, polypeptide 2): enables, IDA PMID:26801524
- CYP79F1 (cytochrome p450 79f1): enables, IDA PMID:12609033; IBA
- CYP90D1 (cytochrome P450, family 90, subfamily D, polypeptide 1): enables, IDA PMID:17138693; IBA; IEA
- CYP83B1 (cytochrome P450, family 83, subfamily B, polypeptide 1): enables, IDA PMID:12970475
- CYP703A2 (cytochrome P450, family 703, subfamily A, polypeptide 2): enables, IDA PMID:17496121
- CYP83A1 (cytochrome P450, family 83, subfamily A, polypeptide 1): enables, IDA PMID:12970475
- ROT3 (Cytochrome P450 superfamily protein): enables, IDA PMID:17138693; IBA; IEA
- CYP89A9 (cytochrome P450, family 87, subfamily A, polypeptide 9): enables, IMP PMID:23723324; IBA
- CYP79A2 (phenylalanine N-monooxygenase-like protein): enables, IDA PMID:10799553; IBA

Genes annotated directly: enables, IBA (68):
- AT2G12190 (Cytochrome P450 superfamily protein)
- AT3G32047 (Cytochrome P450 superfamily protein)
- CYP705A1 (cytochrome P450, family 705, subfamily A, polypeptide 1)
- CYP705A12 (cytochrome P450, family 705, subfamily A, polypeptide 12)
- CYP705A13 (cytochrome P450, family 705, subfamily A, polypeptide 13)
- CYP705A15 (cytochrome P450, family 705, subfamily A, polypeptide 15)
- CYP705A18 (cytochrome P450, family 705, subfamily A, polypeptide 18)
- CYP705A19 (cytochrome P450, family 705, subfamily A, polypeptide 19)
- CYP705A2 (cytochrome P450, family 705, subfamily A, polypeptide 2)
- CYP705A20 (cytochrome P450, family 705, subfamily A, polypeptide 20)
- CYP705A21 (cytochrome P450, family 705, subfamily A, polypeptide 21)
- CYP705A22 (cytochrome P450, family 705, subfamily A, polypeptide 22)
- CYP705A23 (cytochrome P450, family 705, subfamily A, polypeptide 23)
- CYP705A24 (cytochrome P450, family 705, subfamily A, polypeptide 24)
- CYP705A25 (cytochrome P450, family 705, subfamily A, polypeptide 25)
- CYP705A27 (cytochrome P450, family 705, subfamily A, polypeptide 27)
- CYP705A28 (cytochrome P450, family 705, subfamily A, polypeptide 28)
- CYP705A3 (cytochrome P450, family 705, subfamily A, polypeptide 3)
- CYP705A30 (cytochrome P450, family 705, subfamily A, polypeptide 30)
- CYP705A32 (cytochrome P450, family 705, subfamily A, polypeptide 32)
- CYP705A33 (cytochrome P450, family 705, subfamily A, polypeptide 33)
- CYP705A5 (cytochrome P450, family 705, subfamily A, polypeptide 5)
- CYP705A6 (cytochrome P450, family 705, subfamily A, polypeptide 6)
- CYP705A8 (cytochrome P450, family 705, subfamily A, polypeptide 8)
- CYP705A9 (cytochrome P450, family 705, subfamily A, polypeptide 9)
- CYP712A1 (cytochrome P450, family 712, subfamily A, polypeptide 1)
- CYP712A2 (cytochrome P450, family 712, subfamily A, polypeptide 2)
- CYP71B10 (cytochrome P450, family 71, subfamily B, polypeptide 10)
- CYP71B26 (cytochrome P450, family 71, subfamily B, polypeptide 26)
- CYP71B34 (cytochrome P450, family 71, subfamily B, polypeptide 34)
- CYP71B35 (cytochrome P450, family 71, subfamily B, polypeptide 35)
- CYP71B36 (cytochrome P450, family 71, subfamily B, polypeptide 36)
- CYP71B37 (cytochrome P450, family 71, subfamily B, polypeptide 37)
- CYP71B6 (cytochrome p450 71b6)
- CYP71B9 (cytochrome P450, family 71, subfamily B, polypeptide 9)
- CYP76C3 (cytochrome P450, family 76, subfamily C, polypeptide 3)
- CYP76C7 (cytochrome P450, family 76, subfamily C, polypeptide 7)
- CYP77A4 (cytochrome P450, family 77, subfamily A, polypeptide 4)
- CYP77A6 (cytochrome P450, family 77, subfamily A, polypeptide 6)
- CYP77A9 (cytochrome P450, family 77, subfamily A, polypeptide 9)
- CYP77B1 (cytochrome P450, family 77, subfamily B, polypeptide 1)
- CYP79B2 (cytochrome P450, family 79, subfamily B, polypeptide 2)
- CYP79B3 (cytochrome P450, family 79, subfamily B, polypeptide 3)
- CYP79C1 (cytochrome P450, family 79, subfamily C, polypeptide 1)
- CYP79C2 (cytochrome p450 79c2)
- CYP81D1 (cytochrome p450 81d1)
- CYP81D11 (Cytochrome P450 superfamily protein)
- CYP81D2 (cytochrome P450, family 81, subfamily D, polypeptide 2)
- CYP81D3 (cytochrome P450, family 81, subfamily D, polypeptide 3)
- CYP81D4 (cytochrome P450, family 81, subfamily D, polypeptide 4)
- CYP81D6 (cytochrome P450, family 81, subfamily D, polypeptide 6)
- CYP81D7 (cytochrome P450, family 81, subfamily D, polypeptide 7)
- CYP81D8 (cytochrome P450, family 81, subfamily D, polypeptide 8)
- CYP81F2 (cytochrome P450, family 81, subfamily F, polypeptide 2)
- CYP81F3 (cytochrome P450, family 81, subfamily F, polypeptide 3)
- CYP81F4 (cytochrome P450, family 81, subfamily F, polypeptide 4)
- CYP81H1 (cytochrome P450, family 81, subfamily H, polypeptide 1)
- CYP89A2 (cytochrome P450, family 89, subfamily A, polypeptide 2)
- CYP89A3 (cytochrome P450, family 89, subfamily A, polypeptide 3)
- CYP89A5 (cytochrome P450, family 89, subfamily A, polypeptide 5)
- CYP89A6 (cytochrome P450, family 87, subfamily A, polypeptide 6)
- CYP89A7 (cytochrome P450, family 87, subfamily A, polypeptide 7)
- CYP91A2 (cytochrome P450, family 91, subfamily A, polypeptide 2)
- CYP93D1 (cytochrome P450, family 93, subfamily D, polypeptide 1)
- CYP98A3 (cytochrome P450, family 98, subfamily A, polypeptide 3)
- GA3 (GA requiring 3)
- TT7 (Cytochrome P450 superfamily protein)
- UNE9 (Cytochrome P450 superfamily protein)

Complexes and other annotated entities (1):
- Camalexin biosynthetic metabolon complex: enables, NAS PMID:31511315

Further genes annotated to more specific terms (39):
- FMO GS-OX2 (flavin-monooxygenase glucosinolate S-oxygenase 2)
- DMR6 (2-oxoglutarate (2OG) and Fe(II)-dependent oxygenase superfamily protein)
- AT5G61290 (Flavin-binding monooxygenase family protein)
- FMO1 (flavin-dependent monooxygenase 1)
- CYP98A8 (cytochrome P450, family 98, subfamily A, polypeptide 8)
- AT5G07800 (Flavin-binding monooxygenase family protein)
- ACD1 (Pheophorbide a oxygenase family protein with Rieske 2Fe-2S domain-containing protein)
- NOGC1 (flavin containing monooxygenase FMO GS-OX-like protein)
- YUC3 (YUCCA 3)
- AT1G63370 (Flavin-binding monooxygenase family protein)
- YUC5 (Flavin-binding monooxygenase family protein)
- AT1G62620 (Flavin-binding monooxygenase family protein)
- YUC2 (Flavin-binding monooxygenase family protein)
- FMO GS-OX1 (flavin-monooxygenase glucosinolate S-oxygenase 1)
- AT1G12130 (Flavin-binding monooxygenase family protein)
- ACD1-LIKE (ACD1-like protein)
- CYP82G1 (cytochrome P450, family 82, subfamily G, polypeptide 1)
- CH1 (Pheophorbide a oxygenase family protein with Rieske 2Fe-2S domain-containing protein)
- AT1G63340 (Flavin-containing monooxygenase family protein)
- YUC9 (YUCCA 9)
- FMO GS-OX3 (flavin-monooxygenase glucosinolate S-oxygenase 3)
- AT5G45180 (Flavin-binding monooxygenase family protein)
- YUC7 (YUCCA 7)
- CYP98A9 (cytochrome P450, family 98, subfamily A, polypeptide 9)
- FMO (Flavin-binding monooxygenase family protein)
- YUC6 (Flavin-binding monooxygenase family protein)
- YUC10 (Flavin-containing monooxygenase family protein)
- AT1G62600 (Flavin-binding monooxygenase family protein)
- YUC1 (Flavin-binding monooxygenase family protein)
- CRD1 (dicarboxylate diiron protein, putative (Crd1))
- AT1G63390 (flavin containing monooxygenase FMO GS-OX-like protein)
- TIC55-II (translocon at the inner envelope membrane of chloroplasts 55-II)
- FMO GS-OX4 (flavin-monooxygenase glucosinolate S-oxygenase 4)
- AT1G12160 (Flavin-binding monooxygenase family protein)
- YUC8 (Flavin-binding monooxygenase family protein)
- YUC11 (Flavin-binding monooxygenase family protein)
- EMB3143 (YCF54)
- FMO GS-OX5 (flavin-monooxygenase glucosinolate S-oxygenase 5)
- YUC4 (Flavin-binding monooxygenase family protein)
